Set: phosphatidylinositol biosynthetic process
Species: Homo sapiens
Database: Harmonizome dataset GO Biological Process Annotations 2023
Description: The chemical reactions and pathways resulting in the formation of phosphatidylinositol, any glycophospholipid in which the sn-glycerol 3-phosphate residue is esterified to the 1-hydroxyl group of 1D-myo-inositol. (Gene Ontology, GO_0006661)
Link: http://amigo.geneontology.org/amigo/term/GO_0006661
Set type: biological process
Association: gene-biological process associations from curated gene annotations
Measurement: association by literature curation

Genes (99):
BMX, CDIPT, CDS1, CISH, CWH43, DPM1, DPM2, DPM3, EFR3A, EFR3B, FGF2, FIG4, HYCC1, HYCC2, IMPA1, INPP4A, INPP4B, INPP5D, INPP5J, INPP5K, INPPL1, IP6K1, IP6K2, IP6K3, ITPKA,
ITPKB, ITPKC, MBOAT7, MPPE1, MTM1, MTMR1, MTMR14, MTMR2, MTMR3, MTMR4, MTMR6, MTMR7, OCRL, P3R3URF, PGAP2, PGAP3, PGAP4, PGF, PI4K2A, PI4K2B, PI4KA, PI4KB, PIGA, PIGB, PIGC,
PIGG, PIGH, PIGL, PIGM, PIGN, PIGO, PIGP, PIGQ, PIGV, PIGW, PIGY, PIGZ, PIK3C2A, PIK3C3, PIK3CA, PIK3CB, PIK3CG, PIK3R1, PIK3R2, PIK3R3, PIKFYVE, PIP5K1A, PIP5K1B, PIP5K1C, PITPNM1,
PITPNM2, PITPNM3, PLCG2, PMPCA, PTEN, SACM1L, SLA2, SLC27A1, SLC30A5, SMG1, SOCS1, SOCS2, SOCS3, SOCS5, SOCS6, SOCS7, SYNJ1, SYNJ2, TMEM150A, TP53INP2, TPTE2, TTC7A, TTC7B, VAC14
